Organism: Homo sapiens
Source: Gene Ontology annotations
Aspect: biological process
Evidence codes: IBA biological aspect of ancestor; IDA direct assay; IEA electronic annotation; IMP mutant phenotype

Genes annotated directly (7):
- SLC22A14 (solute carrier family 22 member 14): involved in, IEA
- SLC52A1 (solute carrier family 52 member 1): involved in, IDA PMID:20463145; IEA; IBA
- RTBDN (retbindin): involved in, IBA
- SLC52A3 (solute carrier family 52 member 3): involved in, IDA PMID:20463145; IMP PMID:21854757; IDA PMID:22273710; IMP PMID:30892938; 2 more
- TMEM237 (transmembrane protein 237): involved in, IMP PMID:30892938
- ABCG2 (ATP binding cassette subfamily G member 2 (JR blood group)): involved in, IDA PMID:17145775
- SLC52A2 (solute carrier family 52 member 2): involved in, IDA PMID:20463145; IDA PMID:27702554; IEA; IBA

GO term: riboflavin transport
The directed movement of riboflavin into, out of or within a cell, or between cells, by means of some agent such as a transporter or pore. Riboflavin (vitamin B2) is a water-soluble B-complex vitamin, converted in the cell to FMN and FAD, cofactors required for the function of flavoproteins.
Identifier: GO:0032218
Parent terms: is a vitamin transport; is a nitrogen compound transport
